Organism: Homo sapiens
Source: miEAA, GO Annotations indirect mature

microRNAs (3):
- hsa-miR-877-5p
- hsa-miR-122-5p
- hsa-miR-127-5p

microRNA set: Lewy neurite (GO:0097462)
